adult fruitless aIP-g (female) neuron
Drosophila melanogaster, Alliance of Genome Resources curated wild-type expression

Adult female fruitless neuron that develops from neuroblast BLVp2 (VLPl&p1) (Ito et al., 2013; Yu et al., 2013). It has its soma lateral to the brain (Cachero et al., 2010).

Identifier: FBbt:00110443
Parent terms: is a adult fruitless aIP-g neuron; part of female organism

Genes expressed here (1):
- fru (fruitless): (adult stage, in situ reporter) PMID:20832311
